# Fos (Fos proto-oncogene, AP-1 transcription factor subunit)

Organism: Mus musculus
Source: TransmiR v3, ChIP-seq

Level 1: binding at a predicted promoter (173):
mmu-let-7a-2, mmu-let-7e, mmu-mir-100, mmu-mir-101c, mmu-mir-106b, mmu-mir-1191a, mmu-mir-1195, mmu-mir-12181, mmu-mir-12182, mmu-mir-12183, mmu-mir-12185, mmu-mir-12187, mmu-mir-12188, mmu-mir-12191, mmu-mir-12195, mmu-mir-12196, mmu-mir-12197, mmu-mir-12198, mmu-mir-12201, mmu-mir-12202, mmu-mir-12203, mmu-mir-12206, mmu-mir-1249, mmu-mir-125a, mmu-mir-125b-1,
mmu-mir-125b-2, mmu-mir-128-2, mmu-mir-129-1, mmu-mir-130c, mmu-mir-132, mmu-mir-138-2, mmu-mir-139, mmu-mir-150, mmu-mir-151, mmu-mir-185, mmu-mir-187, mmu-mir-1934, mmu-mir-1936, mmu-mir-1941, mmu-mir-1942, mmu-mir-1945, mmu-mir-1946b, mmu-mir-1948, mmu-mir-195a, mmu-mir-1962, mmu-mir-196a-1, mmu-mir-1970c, mmu-mir-199a-2, mmu-mir-212, mmu-mir-214,
mmu-mir-23a, mmu-mir-24-2, mmu-mir-25, mmu-mir-26a-2, mmu-mir-27a, mmu-mir-2861, mmu-mir-28a, mmu-mir-29b-2, mmu-mir-29c, mmu-mir-3057, mmu-mir-3065, mmu-mir-3081, mmu-mir-3083b, mmu-mir-3086, mmu-mir-3089, mmu-mir-3093, mmu-mir-3100, mmu-mir-330, mmu-mir-338, mmu-mir-339, mmu-mir-343, mmu-mir-350, mmu-mir-3547, mmu-mir-3960, mmu-mir-449a,
mmu-mir-449b, mmu-mir-449c, mmu-mir-466j, mmu-mir-486a, mmu-mir-497a, mmu-mir-497b, mmu-mir-5100, mmu-mir-5103, mmu-mir-5104b, mmu-mir-5106, mmu-mir-5119, mmu-mir-5129, mmu-mir-5136, mmu-mir-546, mmu-mir-5615-1, mmu-mir-5620, mmu-mir-5625, mmu-mir-5627, mmu-mir-6236, mmu-mir-6240, mmu-mir-6353, mmu-mir-6361, mmu-mir-6365, mmu-mir-6374, mmu-mir-6376,
mmu-mir-6377, mmu-mir-6386, mmu-mir-6391, mmu-mir-6399, mmu-mir-6416, mmu-mir-6417, mmu-mir-6546, mmu-mir-680-3, mmu-mir-688, mmu-mir-6896, mmu-mir-6909, mmu-mir-6921, mmu-mir-6922, mmu-mir-6927, mmu-mir-6928, mmu-mir-6930, mmu-mir-6932, mmu-mir-6933, mmu-mir-695, mmu-mir-6950, mmu-mir-6953, mmu-mir-6957, mmu-mir-6961, mmu-mir-6974, mmu-mir-698,
mmu-mir-6980, mmu-mir-6981, mmu-mir-6988, mmu-mir-6992, mmu-mir-6996, mmu-mir-6999, mmu-mir-7001, mmu-mir-7011, mmu-mir-7012, mmu-mir-7015, mmu-mir-7022, mmu-mir-7023, mmu-mir-7025, mmu-mir-7029, mmu-mir-7031, mmu-mir-7040, mmu-mir-7059, mmu-mir-706, mmu-mir-7063, mmu-mir-7074, mmu-mir-7076, mmu-mir-7077, mmu-mir-7078, mmu-mir-7084, mmu-mir-7085,
mmu-mir-7086, mmu-mir-7087, mmu-mir-7118, mmu-mir-7119, mmu-mir-718, mmu-mir-721, mmu-mir-7212, mmu-mir-7226, mmu-mir-7235, mmu-mir-7656, mmu-mir-7666, mmu-mir-7671, mmu-mir-8096, mmu-mir-8105, mmu-mir-8111, mmu-mir-8115, mmu-mir-8119, mmu-mir-873a, mmu-mir-874, mmu-mir-876, mmu-mir-9-1, mmu-mir-93, mmu-mir-99b

Level 2: binding at a promoter supported by high-throughput data (185):
mmu-mir-207, mmu-mir-709, mmu-mir-7036a, mmu-mir-7052, mmu-mir-6418, mmu-mir-5124a, mmu-mir-21a, mmu-mir-6539, mmu-mir-9769, mmu-mir-6959, mmu-mir-3077, mmu-mir-5616, mmu-mir-3088, mmu-mir-3618, mmu-mir-301a, mmu-let-7f-1, mmu-mir-1929, mmu-mir-3091, mmu-mir-3061, mmu-mir-7676-1, mmu-mir-6998, mmu-mir-7081, mmu-mir-320, mmu-mir-3473e, mmu-mir-7079,
mmu-mir-148b, mmu-mir-7674, mmu-mir-6962, mmu-mir-1983, mmu-mir-219b, mmu-mir-6948, mmu-mir-1192, mmu-mir-6975, mmu-mir-1894, mmu-mir-7663, mmu-mir-1198, mmu-mir-3572, mmu-mir-7027, mmu-mir-103-1, mmu-mir-1930, mmu-mir-3068, mmu-mir-8101, mmu-mir-7073, mmu-mir-7050, mmu-mir-1b, mmu-let-7d, mmu-mir-7038, mmu-mir-5132, mmu-mir-5125, mmu-mir-16-2,
mmu-mir-6931, mmu-mir-5134, mmu-mir-7227, mmu-mir-7676-2, mmu-mir-719, mmu-mir-6951, mmu-mir-3473g, mmu-mir-146a, mmu-mir-6984, mmu-mir-7020, mmu-mir-7037, mmu-mir-7683, mmu-mir-1964, mmu-mir-5130, mmu-mir-7669, mmu-mir-6905, mmu-mir-30a, mmu-mir-8112, mmu-mir-30c-2, mmu-mir-7026, mmu-mir-30d, mmu-mir-103-2, mmu-mir-5121, mmu-mir-1291, mmu-mir-7036b,
mmu-mir-693, mmu-mir-707, mmu-mir-7069, mmu-mir-6983, mmu-mir-6516, mmu-mir-664, mmu-mir-692-1, mmu-mir-677, mmu-mir-1938, mmu-mir-7016, mmu-mir-33, mmu-mir-331, mmu-mir-697, mmu-mir-1982, mmu-mir-8102, mmu-mir-7002, mmu-mir-15a, mmu-mir-6952, mmu-mir-3109, mmu-mir-7115, mmu-mir-6967-2, mmu-mir-8095, mmu-mir-7054, mmu-mir-3104, mmu-mir-6971,
mmu-mir-5133, mmu-mir-3069, mmu-mir-30e, mmu-mir-6967-1, mmu-mir-5113, mmu-mir-6908, mmu-mir-7a-1, mmu-mir-3082, mmu-mir-6943, mmu-mir-6963, mmu-mir-5621, mmu-mir-5046, mmu-mir-8114, mmu-mir-7652, mmu-mir-3473d, mmu-mir-5619, mmu-mir-7675, mmu-mir-223, mmu-mir-1306, mmu-mir-6541, mmu-mir-6402, mmu-mir-5131, mmu-mir-6913, mmu-mir-128-1, mmu-mir-6994,
mmu-mir-7024, mmu-mir-6987, mmu-mir-6970, mmu-mir-146b, mmu-mir-6910, mmu-mir-29a, mmu-mir-7082, mmu-mir-29b-1, mmu-mir-6965, mmu-mir-7014, mmu-mir-101b, mmu-mir-7670, mmu-let-7a-1, mmu-mir-7068, mmu-mir-7064, mmu-mir-140, mmu-mir-3084-1, mmu-mir-6917, mmu-mir-7090, mmu-mir-6946, mmu-mir-8108, mmu-mir-3569, mmu-mir-7065, mmu-mir-7017, mmu-mir-155,
mmu-mir-7682, mmu-mir-8098, mmu-mir-423, mmu-mir-7648, mmu-mir-7075, mmu-mir-22, mmu-mir-6911, mmu-mir-15b, mmu-mir-6997, mmu-mir-7033, mmu-mir-877, mmu-mir-6977, mmu-mir-3098, mmu-mir-3101, mmu-mir-7665, mmu-mir-6897, mmu-mir-7219, mmu-mir-6912, mmu-mir-3064, mmu-mir-702, mmu-mir-8107, mmu-mir-6964, mmu-mir-6958, mmu-mir-16-1, mmu-mir-6955,
mmu-mir-26b, mmu-mir-6920, mmu-mir-8094, mmu-mir-1958, mmu-mir-6898, mmu-mir-324, mmu-mir-6968, mmu-mir-30c-1, mmu-mir-1956, mmu-mir-7021
